# PEX12

Organism: Homo sapiens
Source: miEAA, miRTarBase mature

microRNAs (4):
- hsa-miR-15b-5p
- hsa-miR-15a-5p
- hsa-miR-16-5p
- hsa-miR-195-5p
